Organism: Rattus norvegicus
Source: Gene Ontology annotations
Aspect: biological process
Evidence codes: IBA biological aspect of ancestor; IMP mutant phenotype; ISO sequence orthology; ISS sequence or structural similarity

Genes annotated directly (8):
- Dlg4 (discs large MAGUK scaffold protein 4): involved in, IMP PMID:21525273; IBA
- Lrrtm4 (leucine rich repeat transmembrane neuronal 4): acts upstream of or within, ISO
- Gria2: involved in, IMP PMID:9069286
- Nlgn1 (neuroligin 1): involved in, IMP PMID:21940442; ISS; ISO
- Apoe (apolipoprotein E): acts upstream of or within positive effect, ISO
- Shank3 (SH3 and multiple ankyrin repeat domains 3): involved in, ISS; ISO
- Chrdl1 (chordin-like 1): involved in, ISO
- Pick1 (protein interacting with PRKCA 1): involved in, IMP PMID:11466413

GO term: AMPA glutamate receptor clustering
The glutamate receptor clustering process in which alpha-amino-3-hydroxy-5-methyl-4-isoxazole propionate (AMPA) receptors are localized to distinct domains in the cell membrane.
Identifier: GO:0097113
Synonyms: alpha-amino-3-hydroxy-5-methyl-4-isoxazole propionate selective glutamate receptor clustering; AMPA receptor clustering
Parent terms: is a glutamate receptor clustering; part of postsynaptic membrane organization
